Gene set: TG(14:1(9Z)/20:4(8Z,11Z,14Z,17Z)/20:3n6)
Species: Homo sapiens
Database: Harmonizome dataset HMDB Metabolites of Enzymes
Link: http://www.hmdb.ca/metabolites/HMDB48310
Set type: metabolite
Association: protein-metabolite associations by manual literature curation
Measurement: association by literature curation

Genes (34):
- APOA5 (apolipoprotein A5)
- DGAT2 (diacylglycerol O-acyltransferase 2)
- CD36 (CD36 molecule (CD36 blood group))
- PNPLA4 (patatin like domain 4, phospholipase and triacylglycerol lipase)
- LIPA (lipase A, lysosomal acid type)
- CETP (cholesteryl ester transfer protein)
- SLC27A1 (solute carrier family 27 member 1)
- PNPLA3 (patatin like domain 3, 1-acylglycerol-3-phosphate O-acyltransferase)
- LIPG (lipase G, endothelial type)
- PNLIPRP2 (pancreatic lipase related protein 2 (gene/pseudogene))
- DGAT1 (diacylglycerol O-acyltransferase 1)
- LIPE (lipase E, hormone sensitive type)
- CPT1B (carnitine palmitoyltransferase 1B)
- PLB1 (phospholipase B1)
- APOA4 (apolipoprotein A4)
- CES1 (carboxylesterase 1)
- MOGAT1 (monoacylglycerol O-acyltransferase 1)
- PNLIP (pancreatic lipase)
- CEL (carboxyl ester lipase)
- MOGAT3 (monoacylglycerol O-acyltransferase 3)
- LIPC (lipase C, hepatic type)
- CPT1A (carnitine palmitoyltransferase 1A)
- MGLL (monoglyceride lipase)
- LIPF (lipase F, gastric type)
- APOE (apolipoprotein E)
- PNLIPRP1 (pancreatic lipase related protein 1)
- MTTP (microsomal triglyceride transfer protein)
- APOB (apolipoprotein B)
- APOC3 (apolipoprotein C3)
- CPT2 (carnitine palmitoyltransferase 2)
- MOGAT2 (monoacylglycerol O-acyltransferase 2)
- LPL (lipoprotein lipase)
- APOA1 (apolipoprotein A1)
- P4HB (prolyl 4-hydroxylase subunit beta)
